Disease: primary spontaneous pneumothorax
Species: Xenopus tropicalis
Database: Alliance of Genome Resources disease annotations
Description: A pneumothorax that is characterized by an abnormal accumulation of air in the space between the lungs and the chest cavity that can result in the partial or complete collapse of a lung.
Identifier: DOID:0080218
Synonyms: familial spontaneous pneumothorax
Parent terms: is a pneumothorax
Evidence codes: IEA electronic annotation

Associated genes (2):
- bpil (bactericidal permeability increasing protein like): marker via orthology, IEA based on LBP (Hsa)
- flcn (folliculin): implicated via orthology, IEA based on FLCN (Hsa)
